Organism: Homo sapiens
Source: MSigDB 2026.2.Hs, GO cellular component

Members (13):
- SLC30A3 (solute carrier family 30 member 3)
- HSPA8 (heat shock protein family A (Hsp70) member 8)
- VAMP2 (vesicle associated membrane protein 2)
- SLC32A1 (solute carrier family 32 member 1)
- DNAJC5 (DnaJ heat shock protein family (Hsp40) member C5)
- SLC18A3 (solute carrier family 18 member A3)
- PI4K2A (phosphatidylinositol 4-kinase type 2 alpha)
- SLC17A7 (solute carrier family 17 member 7)
- RAB3A (RAB3A, member RAS oncogene family)
- SYT1 (synaptotagmin 1)
- SLC18A2 (solute carrier family 18 member A2)
- GAD2 (glutamate decarboxylase 2)
- GAD1 (glutamate decarboxylase 1)

Gene list: GOCC_CLATHRIN_SCULPTED_VESICLE
clathrin-sculpted vesicle
Exact source: GO:0060198
